ZNF519 (zinc finger protein 519)
Homo sapiens, ChEA3 tissue library, fibroblast

Content: genes co-expressed with the factor in samples of this tissue

Co-expressed genes (300):
KCNB1, HTN1, PCDHA4, INTU, MAPKAPK5, SACK1F, RNFT2, KLRD1, RPS6KA5, XRCC2, REXO1L1P, ZNF506, L2HGDH, CCDC125, FAM221A, GSG1, OR7D2, NOPCHAP1, ATP10B, RP11-10O17.1, FSIP2, MYLK3, CFAP221, UNC80, PGM5P2,
IKZF3, HLA-DQA1, AL023806.1, STK33, CA5A, KYNU, FAM228B, ACOT11, HELB, B4GALNT2, TIGD1, MPV17L, EYS, ERVW-1, ARHGEF39, TMEM182, CFAP69, ASPA, SIGLEC10, C4BPB, REL, ADAMTSL3, RP11-153M7.3, GADL1, HRG,
TMEM212, ATP9B, WDPCP, ASB3, RP11-307A17.2, FRK, PARP15, UGT8, CCDC122, ZNF714, XKR9, MYORG, ZNF850, MTRFR, ADGRG2, CYP3A5, ODF2L, ZC3H11D, ZNF99, C4orf36, CYSLTR1, HERC2P8, LRIG2, ZNF562, OPRD1,
USP49, RNF125, HERC2P5, METTL2B, KIAA1328, ZNF8, MCF2L, ZNF445, ABI2, ZNF431, RNASE10, DYNAP, ZNF891, ATP6V0A2, SLFN12L, MCF2L2, AKR1B15, PLEKHH1, CCDC30, ZNF793, TSLIG3C, TPH2, LINC02210, INO80C, FAM241A,
SERPINA10, ORC4, EPB41L4A, KIR3DX1, ZNF681, TRIM73, TTC7B, SULT1B1, ATCAY, ZNF471, ZNF483, H2BC26, SPATA6L, RGMA, ZNF788P, ZNF383, RP11-526A4.1, GNRHR2, MIPOL1, HTN3, HINFP, ZNF675, C15orf40, FAM227A, METTL21A,
KPNA5, ZNF670-ZNF695, SH2D3A, PRRG4, ZBTB3, ASTN2, KNOP1, IYD, ZNF738, ORC6, CFAP54, ZCCHC8, STARD8, RIMS2, OPHN1, DNMT3A, C12orf76, KLHL33, ANKRD36BP2, ZBTB8B, CNR2, OCLN, SPN, TAT, RP11-507M3.1,
CHST6, FAM47E, NANOG, SYNE2, TSSC2, C2orf81, FTO, CACNG8, SYTL1, ANKLE1, ZNF397, MAP3K15, PDE6A, RP11-536C10.3, RPS6KL1, ZNF280D, FER1L5, RDH13, RDH16, SLCO1A2, MGAT4C, FGF13, MTO1, NCMAP, CA14,
DPY19L2P2, CTCFL, ZNF556, ACVR2B, TOGARAM2, ZNF587, CNKSR3, GLIPR1L2, ZFP14, OR7E94P, WDR72, DIPK2B, STARD9, RAB11FIP4, NIBAN3, GYG2P1, POU2AF1, RP11-308D16.2, ZNF766, FZD3, ACACB, ZNF813, MORC4, ZNF100, ZNF121,
ZDHHC15, SMAD2, HIF3A, ASRGL1, GOLGA2P5, PIAS2, SLC27A5, MAB21L3, ATXN3, PCDH11X, GNG4, IGFL4, NOS1, UNC13C, AC008072.1, LDHAL6CP, DMAC2L, ZNF652, TMEM45A, ZNF713, SMG1P1, IMPG2, NEDD4, XKR4, RP11-111M22.2,
HCN1, SRD5A1, HTRA4, AGO3, ABHD18, TRIM41, PLEKHD1, IGSF6, SLC14A2, GK5, PCDHA10, LINC02898, CFAP92, ZNF674, RABGAP1L, CHST12, ZNF814, RP4-701O16.5, NLRP12, DDX25, ACSM2A, ZBTB25, ADAM32, GIMAP1, TTYH1,
DNAAF1, SCAND2P, MED9, CATSPERG, COL28A1, CCNC, TCAF2, SLC35E3, RP11-169L17.3, LRRTM4, BLOC1S6, FCAR, ARHGAP15, SLC13A5, INPP5B, BICDL1, TBC1D8B, ZNF169, SFT2D2, TLCD3B, GPALPP1, CCDC88B, CCDC144A, MDM4, DRAXIN,
ZNF43, SLITRK5, WDFY2, TBC1D32, ARHGAP8, CYP1A2, ACTR3B, ZSCAN30, RPAP2, EPPIN, ZNF26, HAMP, CCDC150, NTRK3, SLC6A11, PLPP2, SFXN5, NAIP, SCAI, EFCAB11, COX18, DHODH, CTD-2311M21.2, IREB2, SHISA9
